IMP metabolic process
Pseudomonas aeruginosa PAO1, Gene Ontology annotations

The chemical reactions and pathways involving IMP, inosine monophosphate.

Identifier: GO:0046040
Synonyms: IMP metabolism
Parent terms: is a purine ribonucleotide metabolic process; is a purine ribonucleoside monophosphate metabolic process
Child terms with annotated genes: IMP biosynthetic process (18)
Aspect: biological process
Evidence codes: IBA biological aspect of ancestor

Genes annotated directly (1):
- purA (adenylosuccinate synthetase): involved in, IBA

Further genes annotated to more specific terms (18):
PA1345, PA1944, PA3517, PA4645, purB, purC, purD, purE, purF, purH, purK, purL, purM, purN, purT, purU1, purU2, pvdF
